Organism: Homo sapiens
Source: Harmonizome dataset COMPARTMENTS Curated Protein Localization Evidence Scores
Set type: cellular component
Association: protein-cellular component associations by integrating evidence from manual literature curation
Measurement: association by literature curation

Genes (244):
KAT2A, GCM1, EPAS1, ERCC3, ERCC2, MED27, SNAPC4, FIGLA, TBPL1, FOXE3, PITX2, TRRAP, TBP, TAF7, TADA3, MED23, MED7, SNF8, TAF5L, BRF1, TAF1B, ASCC1, TCF3, NAA15, SMAD3,
MED17, SCX, HMGA1, CCNH, LMO4, TAF6, SUB1, NFYB, NFYC, ZFHX3, TAF9, FOXF2, TAF2, MMS19, TAF13, XRCC6, TAF12, TAF11, TAF10, TAF9B, NCOA6, NFYA, TAF8, SUPT3H, TAF5,
TAF4, CDK7, TAF3, MNAT1, GTF2H4, GTF2H1, GTF2H2, ING2, RELA, GTF2H3, MLXIPL, NPAS2, HAX1, GTF2A1, POU5F1, PARP1, POLR1G, GTF2A2, NAA16, SOX2, SIX1, E2F1, GTF3C3, GTF3C2, LEF1,
IVNS1ABP, LDB1, GATA1, RBM14, HES6, SOX17, SMAD4, MTA2, PMF1, RBM4, TAL1, CTNNB1, HIF1A, LMO2, USF1, CLOCK, TAF1, KDM1A, AHR, GTF2F1, NHLH2, BEX1, SMAD2, RB1, FOXF1,
BMAL1, NR6A1, HDAC9, ZFPM1, GFI1B, GTF3C1, GTF3C6, HOXA11, GTF3C5, GTF3C4, PTF1A, FOXH1, PRKDC, HCLS1, MYOG, SKI, HAND2, TP63, TCF7L2, TCF7L1, TP73, NKX2-5, RARG, TCF4, RFX3,
MYOD1, TCF7, NFATC4, E2F2, LDB2, HELT, RBL2, RBL1, E2F8, HOXA10, NFATC1, GTF2A1L, SATB2, ALX1, E2F3, ECSIT, ERCC1, TBX5, PROP1, FOS, PKNOX1, E2F6, YAP1, ALX4, E2F5,
E2F4, CREBBP, NKX2-1, TAF1L, GATA6, ARNT, RUNX2, ZEB1, LHX3, TAF4B, POU2F3, GSC, BARX2, RBPJL, HNF1B, CDK4, DMBX1, TAF1A, TLE1, MSX1, MSX2, SIN3A, HOXB13, TBX2, CDK2,
MGA, MEIS1, TEAD3, GTF2E2, AJUBA, ONECUT3, TCF12, ASCL3, SMAD7, SMAD6, SMAD5, SMAD9, PITX1, EYA3, MAFB, SNAI3, DEAF1, ARID5A, NR4A1, CREB1, SMAD1, HOXD12, TFAP2D, CREM, POU3F2,
POU3F1, NR2E3, PUS1, ETS1, JUN, NPAS4, GTF2F2, TFDP3, TFDP2, TFDP1, ANKRD1, PBX2, PBX3, RCOR2, KLF4, EP300, APEX1, NCOR1, SKOR1, CTBP1, SRA1, TAF7L, PDLIM1, CREG1, DACH1,
RBPJ, ERCC4, REL, RIOX2, PBX1, HDAC2, ARNT2, LBX1, YY1, WWTR1, CRX, BMAL2, KAT5, ABT1, ATF5, ATF4, ATF1, BSX, E2F7

Set: transcription factor complex
A protein complex that is capable of associating with DNA by direct binding, or via other DNA-binding proteins or complexes, and regulating transcription. (Gene Ontology, GO_0005667)
